KLF16 (KLF transcription factor 16) (part 3 of 3)
Homo sapiens, TFLink, small- and large-scale evidence

Targets, continued:
CCDC149, STK17A, PRKCZ, TFCP2, KIF27, FBL, ACTG1, WDR7, LRIG1, REEP4, ALDH1A2, CRBN, IGFL4, STYK1, ANKRD2, TMEM101, QARS1, UEVLD, PPM1J, STAR, SEPTIN7, OGG1, TRAPPC9, MVD, PTGR1,
FNIP1, SPATA4, HCFC2, SDSL, WEE1, AVIL, FAM110B, SCN9A, GTPBP4, DDX46, PALM2AKAP2, POFUT2, TUT1, ZNG1C, DDX6, STEEP1, GEMIN6, ERCC1, CCDC91, SLC29A1, SUPT3H, BOD1L1, CYP1A1, FAR1, NKRF,
BRK1, NKAP, BORA, OAT, TNNI3K, CAMKK1, SLC4A2, RGS6, YARS1, ZC3H18, CFAP20, PCK2, CNDP2, BDNF, IDH1, STX16, ACHE, RINT1, PIDD1, TANC1, LIG4, RAMP1, ZNF587B, DNA2, RBM39,
VMAC, ZNF549, TSPAN3, SLC1A5, C1QTNF6, RANBP10, DCAF7, AHDC1, INHBE, CSRP2, SECISBP2L, PPIA, MCTS1, C15orf40, TBP, MDH1B, AP3D1, KLHL18, CCDC121, YY1AP1, POLR2J, RSBN1, CACNG2, APOBEC3D, HSCB,
DRAM1, ABI2, LOX, TSC1, MOCS1, MRPS14, IRF2BP2, CPTP, SERF2, MEMO1, NTAN1, TP53INP1, RPRD1B, TMEM50B, MOB1B, MALSU1, OGFR, BOLA3, EPB42, RABGAP1, RPN1, TINF2, BTBD19, RGS3, ACAT2,
ALPK1, TMED9, NDUFA7, FAM222B, KIAA0513, DSN1, NOG, CENPC, SNAPC2, SPRING, NDUFAF5, PCED1A, UBE4B, NELFA, YIF1A, PEG3, KCTD9, PSMD3, SPIRE2, PRKAB1, PTBP1, PDCL, MAGOH, WDR20, ZNF608,
STC2, NSUN6, BCDIN3D, ALDH1B1, DMBX1, AK3, GSK3A, CELF3, ZNF490, SDHC, RERE, PLK3, RRM2, EIF2D, GNL3, ZFP41, ELN, SPCS3, URB2, NCAPG2, PGBD5, CHMP1B, MAST2, ST3GAL2, CRABP2,
GPN1, CCDC25, TENT5A, ZBTB20, ZC3H15, CST3, CTNND1, TMC8, PLEKHA3, TMEM121B, HDAC11, HSBP1L1, INPP5F, GCDH, TSLIG3A, FBN2, TTLL4, DEPDC5, TPK1, HSPE1-MOB4, TRNT1, FSD1L, COX7C, ZNF540, FMNL3,
MAP3K6, NDUFB1, ANKRD6, TMEM134, DAPK2, UBXN1, PIN4, GCN1, PTCH2, GNAT1, SLC16A7, NOL8, HNRNPLL, ZC3H10, FDPS, NSD2, SERPINA7, MORC2, ZCCHC7, FZD9, MEST, CYTH4, MPST, SYCE3, PIAS3,
COMMD2, DAZAP1, NGEF, NECTIN1, PRPF18, CYP19A1, GTF3C5, SNTB2, TRAF4, EZH1, DDX19B, CCDC102B, KCTD7, BBLN, LMAN1, GLI3, GGA3, FBXW9, CHD2, MID1IP1, GMIP, C11orf21, CD46, SPATA20, ADAT3,
EFCAB14, TXNDC12, ARL8B, LSM2, SMPD3, FAM187A, ZNF708, HGD, SEMA7A, ADCY10, MYG1, PDXDC1, CTIF, EEF1AKMT1, YAP1, LIMK1, MTHFS, PYGO1, ACP5, SEC31A, UBE2O, SLC75A1, ELP6, TMEM129, PARP3,
ZMYND8, EPM2A, ZBED11, GCFC2, RGMB, IRF1, DNAAF19, YIPF2, MCRS1, KIF1B, DDX23, PROX1, MIA3, MARCHF3, SORBS3, TM7SF2, AGL, BLOC1S2, ENDOG, CIP2A, MSL3, SLC25A10, HEXA, LACTB, RHOC,
ACAA1, ZFYVE27, CIDEC, IL40, PIK3CA, MAP2, TTC14, CDYL, SETD5, NUDT18, OSER1, RNF13, MGAT5, SFSWAP, ADNP2, UGT2B7, GPRC5B, PPFIA3, WRAP73, GNG5, TPM3, EFCAB13, BAIAP3, THBS4, HADHB,
PPP1R14C, PFDN2, SLC27A5, ZNF653, FOXRED2, NPPB, CELSR3, NIP7, AURKAIP1, COQ10B, MAF1, RANBP6, JMJD6, MISO1, PNN, HACL2, PPP1R3C, ERV3-1, EHD1, EMP3, ARPC1A, GLOD5, FYN, MRPS7, TM9SF2,
SLC22A9, MRPL28, MGST3, WDR18, DERL3, CSTPP1, SEMA4C, PDLIM7, EXO5, CXCL17, CARS2, FADS1, DNAJC2, SMIM15, FAM47E, ZFP36L2, BROX, NOL3, NHP2, BBIP1, EML2, MCM3AP, GPHRA, POFUT4, TMEM121,
KIAA1586, SYN1, ZC3H12A, ELMOD3, MLX, HNRNPK, IMP3, WDR55, DLG4, POLDIP3, SSU72, ZNF391, RORA, CFAP97, RAB37, GNPTAB, ZSCAN25, OXTR, VKORC1, TMSB10, TBL3, CYP2E1, CSKMT, SIRT6, TIAL1,
RPS2, DBF4B, C2orf76, MRM3, MTSS2, SLC7A7, RPAP3, MARCHF7, ZER1, STUB1, TBC1D20, CGB2, UBOX5, HSP90B1, CTTN, MCM8, BCAT2, DAB2, MLYCD, ACTR3, ITGAL, CYP4V2, TFRC, INSR, KBTBD2,
TAX1BP1, LOC102724560, SKAP2, SCRN3, NECTIN2, MRPL45, GPR160, AKR1A1, TPH2, DHX38, AFF4, MCMDC2, RCC1, ABCA3, H2AC7, GSTZ1, NCLN, VPS29, CARINH, SPSB1, NSMCE2, GCA, CARD19, ALKBH1, LZTS2,
ZNF707, ADD3, CREB3L2, SPAG16, WDR24, GPC2, ANP32B, GABPA, MRPL24, ZFP91, STEAP1B, CALM2, TLCD1, PPAN, PPP1R12B, INPP5D, WBP4, TDP1, SYNPO, ASIC4, NPHP1, MIEF1, NCAPD2, RMC1, ATF2,
CMC1, FOXA1, RHOF, MYO9B, LEMD3, MPLKIP, CAMK2G, UBE2J2, TTLL11, CD302, NUDCD1, RBM22, ATXN10, CHAMP1, RPA3, PRICKLE3, DAND5, ZNF117, COXFA4L2, BICDL1, NOC3L, CLDN14, EIF4ENIF1, BRSK2, SLBP,
RGN, KPNB1, BEND3, PURA, SEPTIN6, SLC31A2, RELL1, MAPK14, DKFZp434P228, LUZP1, LRRC37A3, MRPL40, PXMP2, UHRF1, EXOC5, ZNF425, SRRM2, MINK1, CLDN16, AP3S2, RPAP1, HRH3, DNAAF4, PINK1, SF1,
NUPR1, SHOC1, IL7, MFAP3L, HDHD2, TP53I13, NDUFS7, FOXN3, UQCC6, MEGF8, AFF1, NOM1, RIMOC1, COG1, CAMSAP2, SPRTN, UBA7, ATG4B, FAM220A, BCAR1, ZNF692, TMEM87B, GPR85, SMYD5, SCIN,
DNAAF1, ALDH7A1, NGRN, CSRNP2, SNX4, TRIM6-TRIM34, ZNF827, DPY19L1, PRPF38A, TBC1D22A, STARD6, SF3A1, MMRN1, SMNDC1, TNFAIP1, SHBG, OSBPL2, IGHA1, MAD1L1, PIGB, CDK4, PTPRS, SDCCAG8, ZSWIM8, DDX55,
PPP1R12C, DSE, MRPS31, SEPTIN2, PGAP3, CPT1B, NAPEPLD, TIPIN, RCOR3, SEPTIN1, MAML1, RPL38, UFSP2, KIF9, CENPH, TSNARE1, TMEM179B, SOCS7, TMEM260, G2E3, STEAP3, PEX26, ABITRAM, PRELID3A, LNP1,
ABCC2, HEXD, LCORL, CRIP1, GHRHR, GALNT4, PDGFRB, ALCAM, MTPN, POLR1D, RABEP2, GOLGA7B, MRPS25, TRNP1, H3-3A, PGAM5, NT5DC4, RUNX1, THAP3, TSC22D1, RABAC1, NOP56, SELENOP, PPEF1, TOR2A,
TBX3, DMTF1, MAP3K7, RPL39, IQCN, ZNF782, RNF149, SHF, ASNS, PITHD1, TRAV6, UHMK1, MIS18A, XXYLT1, HIC1, FAXDC2, RAB3D, MNMIP1, TTC8, PDCD1, SOCS3, GLRX3, SLC9A7, ARHGAP4, CCT2,
VAMP2, PMS1, SRGAP1, CMSS1, NAGK, TTC33, VPS18, ZDHHC21, SPA17, SPINT2, AP1M1, TBCE, CIC, ENTREP3, CUEDC1, DTWD2, TCEA2, MTG1, AGRN, SPON2, LRRC27, ANKEF1, ATF7, TTK, BEX3,
CATIP, DNAJA3, CSF1, SYNC, DHRS12, PSMD14, TMED7, CFAP206, CIDEB, SMARCC2, POR, NOP16, RAB3IL1, TRUB2, ING5, RNF170, MED15, PRELID2, TOB2, ATIC, POLQ, MBNL1, ACBD5, DMD, MMP15,
ADCY7, FOXN2, SMIM8, KIAA1217, TMEM259, BLOC1S5-TXNDC5, HIBCH, MFF, NAV2, GFER, KSR2, RIPOR3, LSM6, SCAF11, GH1, SREBF2, PYM1, ZBBX, IRAK2, SPTA1, ATP8B3, AP4E1, ADGRG3, USH1G, NOP14,
PNPLA6, EFNA3, TRMT1L, LMO2, ALG14, DGAT1, SNF8, CCDC9B, MYRF, SLC4A7, FAM131A, UQCRQ, SCYL3, MET, GPR3, TNFRSF8, NR2C1, MUTYH, C6orf89, GDI2, DISP3, UNC5CL, HMGCS1, PYURF, EGR2,
PPP1R21, PGAM1, TRIM56, LAD1, ANKLE2, RASD1, CEP164, BYSL, AASDH, GTF2H4, TRMT11, NUTM1, PHRF1, KIF11, PLEKHB2, GTF3C6, CASP3, TGDS, RIC8A, ZNF473, NOA1, MDK, KAZALD1, SLC39A11, ZNF333,
NABP1, NHSL3, RAB6A, PHTF1, AVPI1, ERO1B, PELP1, DLG3, CAMTA2, BICD2, GDE1, RNF150, TUBGCP5, GMEB2, THOP1, ZNF251, IPO9, PPID, NDUFAF4, GLT8D2, ZNF714, FCF1, GRM4, ZNG1B, SAP30,
SLC22A25, DPF1, RAD52, NOLC1, TIMM23, MLLT10, ACSM3, TAF3, DNAI4, GINS1, DAXX, PSME1, PASK, SATL1, FBXO48, ATP9B, FBXL12, MIS12, PABPC1L, CDK5RAP3, MYL4, PTEN, ERMAP, L3MBTL1, ZNF280A,
H2AC11, LIG1, SLC13A5, ARL6IP5, INPP5B, RPS15A, SLC25A4, SIKE1, IKZF5, LIMK2, POMT2, USP6NL, NOP9, SNX15, CLK2, AKAP10, ZNF219, NOC4L, CASC3, GEMIN8, ARHGAP12, STARD7, UBB, H2BC17, GIPC2,
GOLGA7, GGPS1, GCC1, ZNF446, RPH3AL, SYCE1L, EEF1AKMT4, SMAD3, ACO1, MGAT4A, DHDH, PRKAB2, MIER1, VWA8, CEP76, BHLHE40, TTC23, C1D, NIPSNAP2, SEZ6L2, RPL36, LUC7L3, SCG3, BMP1, ULBP1,
EFNB2, SLC25A21, MEIS2, TRAF6, EPB41L2, GLMN, GPRIN1, KBTBD7, FAHD2A, LRRC37B, IRF2, PFDN6, HIRIP3, ORC3, KDELR2, NPRL3, EIF4G2, LRFN4, DHX40, MRO, STIL, DZANK1, SLC7A6OS, CA5A, YY1,
NBPF11, PSAP, HNRNPR, NHERF2, ZNF232, RTKN, RTL10, JKAMP, DDX54, TRMT1, TESK1, SLC35B1, LRAT, C12orf76, GPAA1, CES3, SLC25A32, YDJC, RPP14, COMMD1, GPRC5C, HSPD1, SMG7, SLC2A9, GEMIN4,
KIF2A, FAIM, MRPL21, NDE1, PSMC1, PEX19, TNFSF13, MARCKS, GDI1, NDRG1, CAP2, MAFB, KCTD2, CCDC43, FANCB, CASZ1, KAT5, COPS5, INO80B, HUWE1, NT5DC1, ARHGAP24, KIF3B, DSCC1, CSTF3,
SLC68A1, ABTB1, CITED2, CCDC22, E2F3, CILK1, MORF4L1, RLF, ALG5, KLF1, ZNF419, SIK2, KLHL20, COIL, CWC15, METTL8, PCBP2, SNX29, SEC22A, DLGAP4, TSLIG3B, SIRAL1, ZNF324B, POP7, TSNAXIP1,
ZSCAN9, TMED5, CCDC107, PEMT, CPE, G3BP1, ANAPC5, KAT6B, LDHD, SEC63, TPST1, HADHA, SELENOK, SCLY, RAD54L, SNX10, TPT1, MRPL35, CACNG8, NR2C2, NANS, GTF2F2, LMTK2, MRM2, ATP5MC2,
ARHGAP45, PEX11A, DUSP1, IL6R, PGK1, RPS6KA4, KCTD21, KCTD6, WTIP, SRSF8, UBE2G2, AIFM2, TNFRSF10C, GNG4, CSPP1, TMEM127, WBP2, MRPL36, NAP1L1, UTP18, P2RX1, SCYL2, USP4, NPAS3, UBE2F-SCLY,
TMEM37, PROKR1, SGSH, ANXA2, ANAPC15, NBR1, ZCCHC9, ARID1B, EFHD1, RPS19, CORO1B, TRPV2, RIDA, PCNP, WIZ, CARNMT1, PCSK4, USP42, UBQLN1, ATP6V1G2, XKR9, TNPO2, BRPF3, USP19, ALG9,
RGS14, SDHAF1, CDC42, FAM199X, SIRT5, SLCO4A1, ANP32E, PRIMPOL, USO1, HMOX2, PTAR1, CBR1, RGPD8, SDCBP2, HECA, PTPRU, ARID5A, PRRG2, OLIG1, LYRM7, TAP2, APH1A, SH3BP5L, SKA3, MOCS2,
LRP12, TTF2, ZNF491, ZMYM2, NHSL1, ALAS1, PDXK, ABCF3, SARS2, HTR7, METAP2, CCNDBP1, FZD5, SECISBP2, TRIM36, SAMD11, STAT5B, SLC5A3, ZCCHC24, GTF2A1, STOML1, LRRC8C, MARCHF2, CPEB4, LRRC23,
ZNF839, KRT8, HOXA4, MARF1, TAB2, PPA2, RFK, ZNF875, TMEM68, LMNTD2, NOL12, NEURL4, DKKL1, DNAJC18, RPL31, SIL1, ASNSD1, MORN4, TIMM8A, CBY2, PPP1R16A, BCAS4, IQGAP3, DIP2A, TVP23C,
AGBL5, DIAPH3, ATP5F1B, UBE2E3, SESN2, CFAP298, TMEM208, STK25, PLEKHM1, SLC4A1AP, UPK3BL1, NFKB2, HEMK2, WDR27, ZKSCAN8, LONRF3, USP12, HEXIM2, SMIM7, BRD4, TPBG, SART1, FBXO30, COA3, PTP4A2,
XPNPEP3, KIAA1958, OBSL1, KRAS, CLOCK, C9, INTS15, GALNT1, TBC1D1, FTCD, NAA38, MRPS27, TMEM120B, NEDD4, TRAPPC5, FBH1, CBY1, PCDHGC3, MRPL57, FLVCR1, RB1CC1, CDK11A, ACBD6, PAM16, UBA52,
BAIAP2, CCDC86, ABHD16A, RPS11, MYADM, TRIP6, MIB1, ASH2L, TGIF2, TNPO3, TAMM41, ITM2C, UBE2D1, ARFIP2, RAP1GAP2, RILPL1, WDR13, KCNQ2, MYD88, DNAJC12, DBF4, RTEL1, NFXL1, ZBTB35, GON7,
NT5M, PRICKLE4, CERCAM, CCDC97, MTFMT, VCL, PCBP4, ATMIN, PUM3, CEBPB, ZBTB1, ZNF737, PKD1L2, GARNL3, NR4A1, SERAC1, BMP2K, WDR37, CMTR2, C2CD2, POLR3E, MLXIP, LDHA, RBL2, NBPF15,
AP2M1, ZNF230, ENOX2, FZD1, HUNK, TSPAN9, CRB1, SEC14L4, TBC1D31, COX10, C12orf57, RRAGA, COMMD4, PSMB9, INKA2, GATC, HAL, STK10, ZNF423, CBLL1, POM121C, C12orf43, UBAP2, ART4, BCL2L2,
TSPYL1, PDE11A, DOCK6, ATF4, AGMAT, C1orf105, PER2, CAPN5, RYBP, KIF22, SEPSECS, CTH, NMU, DXO, CLCF1, OVCA2, E2F5, EEF1G, AKIRIN2, PLIN5, DDI2, SAT2, GTF3C2, LRRN3, KANK4,
NELFCD, RBPJL, NAT9, CLIC4, DBNDD2, SORD, NME1, RNF114, PCID2, CAMK2N1, ASL, CLP1, GPR6, ZFPL1, ARL2-SNX15, NUFIP2, LDB1, CKS2, PIK3IP1, PTPA, SLC39A5, DYNLT2, PFDN5, MBD3, GLMP,
ZBED8L, NSMCE3, ATPAF2, C18orf54, NCAM1, NRBF2, SLF2, CXCL12, CDKN2D, GRN, RNF19B, INAVA, CPD, PPP1R9B, VARS2, CHRAC1, PNMT, RNF213, ARHGEF18, SRI, CDC37L1, FKBP1B, SC5D, MANBA, KDM5C,
MAP3K14, HTD2, MS4A3, SPACA6, PSMB1, CTU2, C7, SOS1, SNRPC, ACIN1, MNAT1, ASIC1, MYSM1, WIPI1, UBE2H, PDE6D, MAX, PSMD8, SS18, IL18R1, THUMPD2, TNRC6A, TTC31, TRPC7, TIMP1,
CPAP, REV3L, BIK, STX18, SPC24, G6PD, PTK7, NCBP3, PDK1, ANKRD36, MAGED2, EIF4A1, LRRC49, ZNF264, MAPK11, ZSWIM1, SLC39A7, TFAM, SLC6A11, TRIP4, RPL23, MYO1C, SPTAN1, SGTA, TRMT2A,
PSPC1, FBLL1, HOXA6, GDF15, MTHFSD, TTC32, MYO6, MTRF1L, ICAM1, TERF2, BRIP1, DDX1, OS9, KIF16B, PEX1, GRAMD1C, SURF2, ANKS3, TCFL5, GIN1, HPS4, PSMC3IP, CRLF1, TRAPPC8, CAPN7,
TTC17, PHOSPHO2, PGM2L1, GATAD2A, DRD3, NDUFA9, B4GAT1, CREBL2, SNRPD3, FUNDC2, VAMP1, RAB26, TMTC2, IFT25, CHKB-CPT1B, ZFHX2, MED29, VSTM2L, PPP1R3F, LPAR6, TNNT1, GTPBP6, GARS1, IQGAP2, C5,
JAK2, HNRNPF, SH3BP1, TMEM247, ADPGK, CST5, TARS1, PTMS, MCRIP2, CENPK, NCR3LG1, ZFTRAF1, FLOT1, GADD45B, LIN37, PARP11, IQANK1, ZFYVE1, R3HDM2, ATP5MJ, TCHP, CDK11B, CCDC157, CLSTN1, ZSCAN29,
CKLF, UNC50, ZSWIM9, PCCB, PLXDC1, FZD2, DYRK4, PCDHB2, HMGCLL1, MED1, INTS14, MXD4, ARHGAP28, DLX6, CWC25, SERPINA10, RPS14, PRRC2A, TUBB2A, CEP120, ZNF524, TRDMT1, PLCD3, COX5B, GALNT7,
POLR2I, SRPK1, ODAD1, LPGAT1, SP4, NUBP1, TGM2, RPL17-C18orf32, ABCC12, RNF123, CHMP7, PIGBOS1, IFT56, CADPS, PTPN11, CPB2, POLR2B, SETMAR, SLAIN2, TTI2, MINDY2, RIBC1, PPP1R1B, QTGAL, SPG21,
H2AC4, CFAP410, NRM, SFTA2, PGP, LOC441493, NBN, METTL21A, EDN1, MYL6, NKPD1, CPOX, ERLEC1, PRDM11, TP53BP2, SRRM3, CSK, PTGES3, MKRN3, ADCK1, PRMT5, NRG2, RPS26, EIF3B, ZNF81,
SLC45A4, ECT2, CELF6, SIDT2, PWWP2A, NCOA7, NDUFC2-KCTD14, COMTD1, P4HA1, TRIM29, FANCE, AMZ2, SMIM29, PIK3R2, VPS25, CLN5, KCTD15, GCSAML, ITGB3BP, PON3, RPL13A, SLC12A5, SELENOM, UBE2Q1, CDH2,
ZNF397, DTL, PAIP2, CALR, LIPT1, GGACT, MARS1, RXRB, NUP62CL, UPF2, GIPC1, FASTKD2, MAP2K2, KRTCAP3, TEP1, NOAZFP, LRP3, NEURL3, RANGAP1, MUC1, IRF9, REXO1, PATZ1, ADAM28, ILF2,
NUMBL, C8A, NMT2, C8G, POLR1F, AAAS, PEG10, KNSTRN, TSN, GPKOW, CCDC191, PIK3R1, NEURL2, TLR5, RYK, RSAD1, H4C1, MCOLN1, TCTN3, ZNF382, KHDRBS1, INTS6, STAT2, UQCC3, UBR4,
ANK1, CLTC, THRAP3, DDX18, EEA1, H2AC6, PEX10, PAH, ELOC, CDC37, ASPSCR1, SPATA1, TRIM28, SMAD5, ZNF280C, ABCA4, CDR2, AGO2, TSEN15, CRYAB, CARS1, HOXB9, KCNH1, PRXL2B, NPL,
ZFAND3, CCNT1, PRPS2, NOMO2, TBC1D4, C5orf63, DENND3, USP39, TTC16, PRCP, C6orf62, TNRC18, NOTCH2, TP53I3, SCN3B, FBXO15, IP6K2, LCP2, PTPN21, OSBPL8, IARS1, RCE1, SLC12A4, FGA, CORO6,
DCAF17, TRERF1, TRIM25, MKKS, NHLRC4, DYSF, CMTM8, MSL1, TRAPPC2B, MRM1, REN, BAP18, TLE3, TIGAR, HECTD4, TJP3, CLUH, LINGO1, PARG, PRMT1, SNX2, STAMBP, ANKRD24, NDUFB10, UGCG,
CCNE1, RPS15, FAHD1, ZNF33A, ATP5PD, DOCK2, ZNF554, SLC25A17, TCTA, AAK1, WDR81, PTPN12, TUSC2, SACK1D, CACNG7, TADA3, OXSM, SLC26A8, ZNF609, MRPL39, CCL20, QSOX2, TMED2, IGSF10, BRD9,
NUDT4B, TNFAIP8, CCDC177, DOCK11, GUF1, ZNF594, ZNF485, FRMD6, SHISA5, DOCK7, EMC9, LONP2, APEX1, GABBR1, POLR2E, MAP1LC3B, LRATD2, TAF6L, SELENOV, MRPL41, ZNF146, ZNF174, MRPL42, KRT18, ABLIM1,
CSNK1A1, UMPS, SMAD6, HMGCR, SERPINB6, TAF1B, HDDC3, ALKBH3, SERPINF1, ZC3H6, TENT4A, NAPB, ZNF280B, ZNF569, INF2, ZCWPW1, NDEL1, WDR3, JUN, CDK5RAP2, SDHAF3, TSHZ3, TIGD5, SRFBP1, USP36,
PPM1D, MARCHF4, LTO1, PRRT1B, RPS6KC1, OTUB2, TAP1, CADM1, TTLL9, IZUMO4, FBXO21, PSMD12, SHOC2, PHPT1, HLTF, CFAP99, WDR77, SLC67A1, PRUNE2, DNAJC21, NDUFV3, DYM, RNASEH2A, CYB5R3, CBL,
SLC35F2, RALGPS1, ZBED5, ZNF561, TMEM242, TBC1D12, POLA2, SLC60A1, CNGA1, NOP10, S100A2, COL23A1, GGH, PKMYT1, ZNF616, ZHX1, SAR1B, SLC35E1, KCNH4, TSKU, NEK7, PRPF40B, BKGD, ZNF3, WRN,
ACAD10, TOR1AIP1, MICAL2, HDAC6, ASB1, ZNF263, ENPP3, DRC3, UBE2D3, NAGPA, AJM1, BSCL2, TEX22, SNRPB, NFATC3, C8orf76, GNPAT, DNAH2, ESD, TRAF1, HP, AQP7, CDC25A, MRPL54, CCHCR1,
TSGA10, SYNPO2, NFKBIZ, XRN1, ZNF584, APOLD1, LPAR5, CAPG, GPATCH4, ING1, RNF113A, CENPP, TCF3, GLYATL1, RMND5A, ARNT, NRXN2, SNAP47, GBA1, PIMREG, LGR6, ZCRB1, PIK3AP1, CD2AP, TNK2,
SRGAP3, RALGDS, C1orf210, LMNA, GAB2, TRAPPC3, LAMTOR2, PI4KA, AOPEP, TAOK1, GPR137, FASTK, CRLS1, PDPR, PSMA6, CA12, TMEM169, ZNF680, MAN2C1, CUL9, DCBLD2, VEGFA, TEFM, DCTPP1, RCL1,
TMPPE, RSF1, RTKN2, NDUFAF3, TP53TG5, DPH7, EXOSC8, ZNF416, CTR9, MATN1, DPY19L3, CNOT12, SAMD14, RPRM, PPP4R3A, USB1, GULP1, ARHGEF7, USP27X, TAB1, C2CD5, ZNF48, MIS18BP1, PCLAF, BRIX1,
SCAMP4, LAMP2, ADGRE5, RFPL2, PNKP, MITD1, PRSS16, BTG1, PAQR9, GSTP1, TBCCD1, RPL7A, TANK, MAG, DRG2, ZDHHC8, UVSSA, CNIH3, RNPC3, SFXN5, RAG1, DHX16, RSL1D1, SPATA24, DBNL,
PTK6, KCNS2, PLEC, ERH, CLN6, ZNF501, BCO2, APLP1, POLR1C, OSTM1, CA1, DYNLT2B, ANKMY2, GJC2, GLIS2, CC2D2B, TUFT1, ZSCAN2, DERL2, CHMP4B, MTX3, H1-10, GTF3C4, ATAD3A, TET1,
DDX10, MCM7, CDK9, TP53BP1, LANCL2, PPAT, BCL9L, RPS20, SKIL, MBLAC2, ASAP2, C19orf44, CCDC171, NKX6-3, DDX51, SELENOW, VEZT, ZNF76, DCAF15, SETD4, POLE, CDC42SE1, EIF4A3, CIAO2B, HMGB1,
ZNF484, DNTTIP1, ASTN2, PPDPF, LHX3, POC1B-GALNT4, SYNGAP1, RASGRP3, EXOC3L2, ARHGEF2, CEP295, MIMS1, CACNB3, USP46, WDR86, TCIM, NAA20, SLC41A3, RBPMS, MRTFA, PLPP3, ATRIP, FUT1, SLC39A8, STIM1,
HBP1, METTL16, QSER1, TLCD2, ARRDC4, TMEM87A, TRIM2, IL6ST, REX1BD, NIPSNAP1, HK2, SPPL3, NSD3, SLC67A2, SLC18B1, SRSF7, HAUS2, GSE1, DMAP1, PFN1, CCDC196, VPS33B, CHD4, FAAP100, PHYKPL,
GGT7, CPXM1, C16orf46, BTG3, DENND1C, HMGCL, LANCL1, SCNM1, KLF11, SCAF1, GLCE, MYOM1, RNASEK, MRPL10, FRMD4A, KLC1, SDE2, YWHAB, GCC2, TRIM24, MOV10L1, TKFC, TMEM164, WDR36, DBI,
SVIP, UBE2D4, RPIA, APOF, PPP1R2, GPCPD1, SPOCD1, G3BP2, CACUL1, TBL1X, NPAS1, ATP6V1C1, MSTO1, CCAR2, MEAK7, TMC7, DLG2, SLC25A36, MTG2, YME1L1, LONRF1, ABCB9, ZC3H3, CHKB, DDX50,
MOK, MRPL22, MAP3K4, GPAT4, TSFM, NPR3, FASTKD4, RAPGEF3, ANAPC11, FBXO4, ZNF275, PHACTR4, TAGLN2, ATF6, ZBTB33, P4HA2, ASCC1, LZTR1, OXR1, PGRMC1, ZNF284, SLC16A3, UPP1, CAPZA1, CEMIP2,
ZNF607, CAPNS1, SLC38A8, R3HDM4, MAPT, PKP4, HIPK1, RACK1, ADCK5, JAGN1, PEX12, LRRC1, ABCF2, KCNC1, AP5Z1, PCTP, COG3, VRTN, KNTC1, CFAP36, RARS2, RBM15B, PPME1, NBL1, RBM6,
RAB40C, BCL2, DHPS, WDR83OS, TIMP3, RANGRF, ULK1, PRKCH, MAP2K1, HSF1, CTTNBP2, ACVR1, HNRNPU, PIGG, RRP1, HSP90AB1, AMDHD2, SCAI, DNAJC1, CASP6, ELAVL1, MOV10, ARHGEF25, C8orf82, C1orf174,
HSPA9, IREB2, TMEM94, PER1, SCRIB, POLR2A, BFSP1, PRKRA, PAAT, ACOX1, ZNRD2, MBD6, ABCB7, MBD2, TBC1D13, GGT1, CHMP2A, PROZ, MFSD1, FMNL2, SNRPD2, LAMB2, RAF1, ZNF570, RPS27L,
BSX, EIF2B3, ATL1, ITGAV, ACBD7, NDUFB11, PLEKHM3, CSMD3, SEC23A, DTWD1, LTBP3, FAM241B, CCDC150, POLRMT, MAN2B2, C3, MTMR9, VSNL1, C14orf39, ZBTB42, SLC20A1, UFC1, SLC3A2, PPA1, CYP4F3,
ELF2, MARK4, PSMG4, TMBIM6, REPS1, RRAGB, EZH2, XKR6, BAK1, DAAM1, CCNYL1, HNRNPD, ACAD8, CPSF1, DTX3L, ZNF436, CNOT7, AGGF1, SLC46A1, GATD3B, PCF11, NEK5, ALKBH2, ADAT1, CCDC14,
LARS2, SAP130, CYP2R1, GCLC, AGBL2, MRPS35, KRI1, FBXL19, HSD17B14, FAM151B, PIEZO1, HSD17B8, FGFR4, COL16A1, TMEM45A, MACROH2A1, CHPF, MRPL48, RAB11FIP5, ANKIB1, FAM53C, ERMARD, ATOSA, FIZ1, DBP,
RPUSD2, CEP89, HMGN2, PKIB, POLR3G, KCNC3, PCNT, ZNF579, DNMT1, PARP1, FGFR1, ATF7IP2, NPHS1, USP2, DDX19A, TXNDC16, PPP1CA, COMMD8, ZC3H7B, ERP29, CCNJ, HID1, DNAJC3, PRDM4, TOMM40,
KIFC3, IGF2R, TSPAN32, NCOR2, B3GALT6, MYO1B, ATN1, VPS33A, PSMA5, AMMECR1L, LARP1, EMC2, GLYR1, RTTN, CUL2, NDUFA6, FCRLB, ADAM29, KCNJ4, RRP8, ENTPD8, COLEC11, CEACAM1, SLC13A3, PLAA,
ATP6V1A, SYTL3, EAF1, PPP1R37, ZNF404, SEC31B, RNF115, CMTR1, ALG10, SNAPC5, TMEM170A, PPP5D1P, NUS1, MRPS24, DLST, TLK2, TRIM65, RAB27A, VPS13C, PSMB7, YIPF1, PRXL2C, VTI1B, RIN1, GABARAPL1,
RAN, FOXRED1, OTOP2, RNASE11, SMARCD2, DNAJB6, PHF19, NUAK2, ECI1, PRMT2IP, PALM, RPL5, KCTD3, ADGRG1, TPR, PTS, CRTAM, CFAP221, AP2B1, HMGA1, GCLM, ZNF292, COX20, ARL6IP6, PEF1,
SNX25, ZNF775, C2CD4A, RPS18, BTK, ZNF326, UTS2B, PARP9, SUN2, B3GALNT2, RRN3, DNAJC7, H2BC4, PUM2, INO80C, SQLE, CHMP2B, GYS1, LSM11, CRIPTO, PHIP, UNC13D, RIPOR1, ARMCX5, TNS1,
IGFBP3, DCP1B, UBA6, PRIM2, SLTM, VANGL2, RBM14, GOLGA5, UQCC1, DNAH14, RBM25, ATP8A1, TFDP2, BRF1, SMAD2, TCF12, NSUN2, NLRC5, MAN1A1, HLA-A, DENND4C, VWA7, APOH, PLSCR3, RBL1,
PABIR2, CAMKMT, RBM33, FBXO6, IMPDH2, B4GALT7, ERAL1, TTC39C, ATAD5, C17orf58, CHD6, MTHFR, IL17RB, ENOPH1, TLCD3B, RRAGC, ZNF620, ARL4A, STXBP3, RPL26L1, USP35, CRK, CCDC142, DNAJB4, ACSL6,
SPEG, RAP2B, ATP6V0A1, AADAT, MANEAL, IFT54, HAS3, RAP2C, KICS2, MSMO1, ZNF891, MMACHC, DAB1, STAM2, FSAF1, PMEL, ERN1, TSPAN10, VMA12, MMS22L, WIPI2, NDUFB7, GORASP2, FAF1, CEMP1,
NFKBIB, GNB2, TSLIG3C, EXTL1, SCARA5, ZNF112, LYNX1, NRAS, SELENOH, PTOV1, SLC9A6, NUP214, NCEH1, CDCA7, BBC3, PCGF1, CNIH2, WDR6, MATCAP2, SHC1, HTRA2, UCP2, ADAM22, CERS4, IQCK,
ZNF654, NDUFS6, EFNA4, ZNF227, FKRP, CBLN2, GREB1L, TRIM44, CNTD1, SCAND1, SLC44A2, SNX1, ARHGEF3, SHROOM1, PRLR, ZNF721, STRIP1, SYAP1, PLXND1, ATRN, KCNE3, PPP1R3B, CORO1C, HTR1A, RPS13,
APRT, TOMM20L, RNF130, MX1, NCK1, GTPBP10, CCDC88B, TBC1D17, RESP18, ZNF513, KNOP1, IFI30, CROT, ATXN2L, PYCARD, ATP1A1, YTHDF1
